# polyprenol catabolic process

Organism: Mus musculus
Source: Gene Ontology annotations
Aspect: biological process
Evidence codes: ISO sequence orthology

The chemical reactions and pathways resulting in the breakdown of polyprenols, prenols with more than 4 isoprenoid residues, which may be all-trans, or a mixture of cis and trans.

Genes annotated directly (1):
- Srd5a3 (steroid 5 alpha-reductase 3): involved in, ISO

Identifier: GO:0016095
Synonyms: polyprenol breakdown; polyprenol catabolism; polyprenol degradation
Parent terms: is a isoprenoid catabolic process; is a polyprenol metabolic process; is a alcohol catabolic process
